# cytokine-mediated signaling pathway

Organism: Homo sapiens
Source: Harmonizome dataset GO Biological Process Annotations 2023
Set type: biological process
Association: gene-biological process associations from curated gene annotations
Measurement: association by literature curation

A series of molecular signals initiated by the binding of a cytokine to a receptor on the surface of a cell, and ending with regulation of a downstream cellular process, e.g. transcription. (Gene Ontology, GO_0019221)

Genes (258):
PF4, IFNA1, IL27RA, LILRP2, FCER1G, IL11RA, SPI1, CCL11, JAK3, RELA, ILK, LILRB1, IL33, IL2RG, OSM, PDGFB, SOS1, NFKBIA, TMSB4X, CCL1, CEACAM1, NUMBL, IFNA5, LILRA3, CCL2,
LILRA4, IRF5, IL17A, SMAD4, RPS6KA5, PRLR, IFNW1, IL13RA1, CD300LF, TOLLIP, IL18, CCL15, IL36G, LYN, ADIPOR1, CRLF2, MT3, IFNA10, MYD88, IL21R, CNTF, CARD14, CCL17, IL17F, IL18R1,
PLVAP, IFNA6, CCL25, RPS6KA4, PTK2B, CSF2RA, LILRA1, IL34, UGCG, GPR35, IL5, IL17RC, IRAK3, LIFR, CCL23, SRC, TRAF6, IFNA7, CCL20, LILRB2, IL4, IL2RB, TRAF3IP2, CCL3, CD4,
CNTFR, YAP1, OAS2, APPL1, AIM2, IL13RA2, IFNB1, TNFSF11, IFNK, CLCF1, LIMS1, IRAK2, TNFSF18, IL36B, TNIP2, IL1RAP, TNF, DUOX2, CSF3R, EPOR, GPR75, LRP8, IL6ST, MAP3K7, EREG,
CXCL12, TP53, EDN2, ST18, TNFRSF1A, FLT3, FOXO3, ACTN4, CXCL6, OAS1, FOXC1, CBL, EGR1, CCL13, CCL7, CHUK, GHR, BIRC2, IL3RA, IL38, IL6, PLCB1, IFNA14, TXNDC17, ADIPOR2,
IFNA17, CCL24, CXCL1, RIPK1, CXCR2, CCL4, CCL5, IL12RB1, FER, IL15, IL12RB2, MX1, CCR1, IFNE, CSNK2B, CCL21, STAT5A, KIT, IL11, IFNA16, CXCL13, SOCS5, IL1A, STAT6, PPBP,
CCL22, IL31RA, TRAF1, CCL8, LEP, IFNA8, LEPR, ZNF675, CRLF1, CX3CL1, CCL16, EBI3, LILRB4, CXCL2, HCK, PYCARD, PTPN11, SOCS1, CCR2, TFF2, JAGN1, RRAGA, TNFRSF1B, DUOX1, P4HB,
CSF1R, TNFRSF11A, IFNA2, JAK2, CXCL5, EPO, CXCL3, JAK1, CCL14, TRAF5, CSF3, OASL, SLC27A1, IL17RA, STAT4, IL7R, IL12A, TRAF2, CCL3L1, LILRA2, IL18RAP, CTSG, IFNA21, IL4R, TYK2,
CSF2, STAT3, CSF2RB, TRADD, MFAP3, IL5RA, TRAF3, IL1B, IRAK1, CEBPA, XCL2, COMMD7, IKBKB, IL37, STAT5B, CXCL11, IL7, EIF5A, CTR9, IFNA4, PF4V1, IL33R, IL23R, IL12B, MAPK3,
ACKR3, APLP2, PTPN6, RHEX, TRAF4, AKT1, CXCL10, SIRT1, IL6R, PRKACA, SYK, IL2, CCL19, IRAK4, IL2RA, PYDC1, BIRC3, CXCL8, CXCL9, IL3, IL1R1, PLP2, IL9R, XCL1, IL15RA,
CCL18, IL36A, GREM2, CCL26, CCL4L1, PTPRJ, OSMR, STAT1

Link: http://amigo.geneontology.org/amigo/term/GO_0019221
